# mxa

Organism: Homo sapiens
Source: Harmonizome dataset GeneRIF Biological Term Annotations
Set type: biological term
Association: gene-biological term associations from literature-supported statements describing functions of genes
Measurement: association by literature curation

Genes (23):
- ABCA4 (ATP binding cassette subfamily A member 4)
- APOBEC3G (apolipoprotein B mRNA editing enzyme catalytic subunit 3G)
- EIF2AK2 (eukaryotic translation initiation factor 2 alpha kinase 2)
- IFN1@ (interferon, type 1, cluster)
- IFNA1 (interferon alpha 1)
- IFNA2 (interferon alpha 2)
- IFNAR2 (interferon alpha and beta receptor subunit 2)
- IFNE (interferon epsilon)
- IFNG (interferon gamma)
- IFNL1 (interferon lambda 1)
- IFNL2 (interferon lambda 2)
- IFNL3 (interferon lambda 3)
- IL17A (interleukin 17A)
- IL22 (interleukin 22)
- IL32 (interleukin 32)
- IRF9 (interferon regulatory factor 9)
- MX1 (MX dynamin like GTPase 1)
- OAS1 (2'-5'-oligoadenylate synthetase 1)
- PLD2 (phospholipase D2)
- SMOC1 (SPARC related modular calcium binding 1)
- SOCS1 (suppressor of cytokine signaling 1)
- SOCS3 (suppressor of cytokine signaling 3)
- TLR3 (toll like receptor 3)
